# global gene silencing by mRNA cleavage

Organism: Dictyostelium discoideum
Source: Gene Ontology annotations
Aspect: biological process
Evidence codes: ISS sequence or structural similarity

A posttranscriptional gene silencing pathway that involves the cleavage of mRNAs in a non-gene-specific manner.

Genes annotated directly (1):
- agnA (argonaut-like protein): involved in, ISS

Identifier: GO:0098795
Parent terms: is a post-transcriptional gene silencing
